GO term: protein lipoylation
Species: Dictyostelium discoideum
Database: Gene Ontology annotations
Description: The lipoylation of peptidyl-lysine to form peptidyl-N6-lipoyl-L-lysine.
Identifier: GO:0009249
Synonyms: peptidyl-lysine lipoylation; protein-lipoic acid cofactor linkage
Parent terms: is a peptidyl-lysine modification; is a protein maturation
Aspect: biological process
Evidence codes: IEA electronic annotation

Genes annotated directly (1):
- DDB_G0287107 (hypothetical protein): involved in, IEA
